Disease: Human papillomavirus infectious disease
Species: Drosophila melanogaster
Database: Alliance of Genome Resources disease annotations
Description: A viral infectious disease that has material basis in human papillomaviruses, which establish productive infections only in the stratified epithelium of the skin or mucous membranes. These viruses cause warts and sometimes tumors. They are transmitted by sexual contact.
Identifier: DOID:11166
Synonyms: HPV; Papillomavirus Infection; papillomavirus infections; papillomavirus infectious disease
Parent terms: is a DNA Virus Infections; is a Uterine Cervical Neoplasms; is a Tumor Virus Infections
Child terms with annotated genes: recurrent respiratory papillomatosis (2); skin papilloma (9)
Evidence codes: IEA electronic annotation

Associated genes (8):
- CycG (Cyclin G): marker via orthology, IEA based on CCNG1 (Hsa)
- CG7560 (uncharacterized protein): implicated via orthology, IEA based on MTHFR (Hsa)
- FoxP (Forkhead box P): implicated via orthology, IEA based on FOXP3 (Hsa)
- Egfr (Epidermal growth factor receptor): marker via orthology, IEA based on EGFR (Hsa)
- Toll-9 (Toll-9): marker via orthology, IEA based on TLR3 (Hsa)
- Ube3a (Ubiquitin protein ligase E3A): implicated via orthology, IEA based on UBE3A (Hsa)
- htl (heartless): implicated via orthology, IEA based on FGFR3 (Hsa)
- btl (breathless): implicated via orthology, IEA based on FGFR3 (Hsa)

Further genes annotated to more specific terms (8):
CG43366 Tl conv Myd88 CG8197 Spn85F Tehao csw
